Organism: Homo sapiens
Source: miEAA, GO Annotations indirect mature

microRNAs (302):
hsa-miR-4422, hsa-miR-4652-3p, hsa-miR-7151-3p, hsa-miR-221-3p, hsa-miR-20a-5p, hsa-miR-4528, hsa-miR-335-5p, hsa-miR-520h, hsa-miR-619-5p, hsa-miR-548ae-3p, hsa-miR-140-5p, hsa-miR-1281, hsa-miR-7107-5p, hsa-miR-373-3p, hsa-miR-4795-3p, hsa-miR-875-3p, hsa-miR-20b-5p, hsa-miR-4295, hsa-miR-124-3p, hsa-miR-4303, hsa-miR-211-5p, hsa-miR-4423-3p, hsa-miR-6795-3p, hsa-miR-520a-3p, hsa-miR-6806-3p,
hsa-miR-4290, hsa-miR-5692c, hsa-miR-1263, hsa-miR-6512-3p, hsa-miR-17-5p, hsa-miR-100-5p, hsa-miR-4478, hsa-miR-6131, hsa-miR-5006-3p, hsa-miR-145-5p, hsa-miR-192-5p, hsa-miR-1-3p, hsa-miR-125b-1-3p, hsa-miR-3668, hsa-miR-126-5p, hsa-miR-548x-3p, hsa-miR-4261, hsa-miR-505-5p, hsa-miR-3160-5p, hsa-miR-22-3p, hsa-miR-302b-3p, hsa-miR-507, hsa-miR-665, hsa-miR-520d-5p, hsa-miR-7705,
hsa-miR-18a-5p, hsa-miR-548ah-5p, hsa-miR-6884-5p, hsa-miR-520d-3p, hsa-miR-7852-3p, hsa-miR-19a-5p, hsa-miR-6840-3p, hsa-miR-302c-3p, hsa-miR-873-5p, hsa-miR-375-3p, hsa-miR-548ac, hsa-miR-3613-3p, hsa-miR-6808-5p, hsa-miR-140-3p, hsa-miR-548h-3p, hsa-miR-1279, hsa-miR-19a-3p, hsa-miR-302a-3p, hsa-miR-30a-5p, hsa-miR-411-5p, hsa-miR-210-3p, hsa-miR-548e-5p, hsa-miR-766-3p, hsa-miR-6778-3p, hsa-miR-6749-3p,
hsa-miR-548ah-3p, hsa-miR-5186, hsa-miR-151b, hsa-miR-6875-3p, hsa-miR-449b-3p, hsa-miR-4524a-3p, hsa-miR-92a-3p, hsa-miR-508-5p, hsa-miR-1247-3p, hsa-miR-3929, hsa-miR-6746-5p, hsa-miR-4750-3p, hsa-miR-3914, hsa-miR-5582-3p, hsa-miR-548z, hsa-miR-1277-5p, hsa-miR-326, hsa-miR-374a-5p, hsa-miR-190a-3p, hsa-miR-193b-3p, hsa-miR-4764-5p, hsa-miR-4480, hsa-miR-5089-5p, hsa-miR-6726-3p, hsa-miR-4755-3p,
hsa-miR-548j-3p, hsa-miR-130a-3p, hsa-miR-603, hsa-miR-138-5p, hsa-miR-1224-3p, hsa-miR-466, hsa-miR-374b-5p, hsa-miR-95-5p, hsa-miR-106b-5p, hsa-miR-4433b-5p, hsa-miR-660-3p, hsa-miR-32-5p, hsa-miR-548s, hsa-miR-4264, hsa-miR-3922-3p, hsa-miR-4282, hsa-miR-93-5p, hsa-miR-302e, hsa-miR-3155a, hsa-miR-557, hsa-miR-6852-3p, hsa-miR-106a-5p, hsa-miR-3679-3p, hsa-miR-2355-3p, hsa-miR-142-3p,
hsa-miR-4709-3p, hsa-miR-127-5p, hsa-miR-4646-3p, hsa-miR-519b-3p, hsa-miR-512-3p, hsa-miR-5008-5p, hsa-miR-3126-3p, hsa-miR-4793-3p, hsa-miR-6881-3p, hsa-miR-4468, hsa-miR-4701-5p, hsa-miR-548d-3p, hsa-miR-155-5p, hsa-miR-10a-5p, hsa-miR-548aq-3p, hsa-miR-26b-5p, hsa-miR-1910-5p, hsa-miR-19b-3p, hsa-miR-2682-3p, hsa-miR-5586-5p, hsa-miR-590-3p, hsa-miR-3941, hsa-miR-1234-3p, hsa-miR-19b-2-5p, hsa-miR-6893-5p,
hsa-miR-618, hsa-miR-3145-5p, hsa-miR-1237-3p, hsa-miR-197-3p, hsa-miR-26a-5p, hsa-miR-4731-5p, hsa-miR-9-5p, hsa-miR-29b-3p, hsa-miR-5196-3p, hsa-miR-18b-5p, hsa-miR-182-5p, hsa-miR-5580-3p, hsa-miR-6890-3p, hsa-miR-4438, hsa-miR-520c-3p, hsa-miR-6757-5p, hsa-miR-3666, hsa-miR-874-3p, hsa-miR-421, hsa-miR-6823-5p, hsa-miR-3176, hsa-miR-6747-3p, hsa-miR-4312, hsa-miR-6504-3p, hsa-miR-5193,
hsa-miR-485-5p, hsa-miR-4672, hsa-miR-518c-3p, hsa-miR-6768-5p, hsa-miR-2052, hsa-miR-520b-3p, hsa-miR-136-5p, hsa-miR-3609, hsa-miR-593-5p, hsa-miR-544a, hsa-miR-196a-3p, hsa-miR-4524b-3p, hsa-miR-4668-5p, hsa-miR-2276-3p, hsa-miR-5590-5p, hsa-miR-6757-3p, hsa-miR-153-5p, hsa-miR-377-3p, hsa-miR-4649-3p, hsa-miR-150-5p, hsa-miR-362-3p, hsa-miR-130b-3p, hsa-miR-940, hsa-miR-519a-3p, hsa-miR-335-3p,
hsa-miR-5088-3p, hsa-miR-122-5p, hsa-miR-4796-3p, hsa-miR-5582-5p, hsa-miR-5589-5p, hsa-miR-7160-5p, hsa-miR-3130-3p, hsa-miR-877-3p, hsa-miR-222-3p, hsa-miR-4716-5p, hsa-miR-3162-5p, hsa-miR-329-3p, hsa-miR-484, hsa-miR-6073, hsa-miR-203a-5p, hsa-miR-6800-3p, hsa-miR-6868-3p, hsa-miR-1307-3p, hsa-miR-6781-3p, hsa-miR-27b-3p, hsa-miR-4256, hsa-miR-496, hsa-miR-19b-1-5p, hsa-miR-6741-3p, hsa-miR-137-3p,
hsa-miR-1298-5p, hsa-miR-26b-3p, hsa-miR-4714-3p, hsa-miR-454-3p, hsa-miR-7855-5p, hsa-miR-548bb-3p, hsa-miR-3622a-5p, hsa-miR-192-3p, hsa-miR-151a-5p, hsa-miR-3658, hsa-miR-519d-3p, hsa-miR-369-3p, hsa-miR-548aj-3p, hsa-miR-4653-5p, hsa-miR-526b-3p, hsa-miR-5692b, hsa-miR-204-5p, hsa-miR-1199-5p, hsa-miR-4778-3p, hsa-miR-6720-5p, hsa-miR-183-5p, hsa-miR-4781-3p, hsa-miR-6849-3p, hsa-miR-4284, hsa-miR-520e-3p,
hsa-miR-548am-3p, hsa-miR-6807-5p, hsa-miR-206, hsa-miR-129-5p, hsa-miR-670-3p, hsa-miR-524-5p, hsa-miR-301b-3p, hsa-miR-4671-3p, hsa-miR-3921, hsa-miR-519c-3p, hsa-miR-4755-5p, hsa-miR-6771-5p, hsa-miR-3155b, hsa-miR-511-3p, hsa-miR-4786-3p, hsa-miR-1179, hsa-miR-372-3p, hsa-miR-4797-3p, hsa-miR-520g-3p, hsa-miR-4691-3p, hsa-miR-2467-3p, hsa-miR-6751-3p, hsa-miR-623, hsa-miR-3928-5p, hsa-miR-301a-3p,
hsa-miR-361-3p, hsa-miR-4776-3p, hsa-miR-3187-3p, hsa-miR-3909, hsa-miR-186-3p, hsa-miR-4638-5p, hsa-miR-1827, hsa-miR-6826-3p, hsa-miR-3121-5p, hsa-miR-4699-3p, hsa-miR-3157-3p, hsa-miR-302d-3p, hsa-miR-4446-5p, hsa-miR-144-3p, hsa-miR-4268, hsa-miR-133a-5p, hsa-miR-1304-3p, hsa-miR-4496, hsa-miR-6832-5p, hsa-miR-3190-5p, hsa-miR-6506-5p, hsa-miR-588, hsa-miR-3182, hsa-miR-4662a-5p, hsa-miR-5589-3p,
hsa-miR-8485, hsa-miR-4435

microRNA set: steroid binding (GO:0005496)
